Transcription factor: MEF2D (myocyte enhancer factor 2D)
Species: Homo sapiens
Database: ChEA3 tissue library, circulatory
Content: genes co-expressed with the factor in samples of this tissue

Co-expressed genes (300):
MTSS2 ARHGAP23 ATN1 PRR12 FBRS SETD1B CIC ULK1 DLGAP4 POM121 MARK4 RNF44 PTPN23 FHIP2B MBD6 KMT2B ZMIZ2 MED15 SKI MGRN1 CSNK1D POM121C PNPLA2 NAA60 SETD1A
MAML1 LRCH4 RERE ATXN2L PRRC2A BAHD1 MAP2K5 PRKACA WIZ RIPOR1 CAMTA2 CCDC92 PRMT2IP PCGF2 WBP2 CCDC97 EPN2 PIAS3 SUFU MLXIP CC2D1A PIP5K1C COG1 WDTC1 CNOT3
ARHGAP17 MAP2K7 BCORL1 TMEM127 SRCAP TCF7L1 DENND4B HDAC7 BRPF3 BAZ2A CHERP ZFAND3 TP53INP2 NCOR2 MARK2 EPS15L1 NCKAP5L WFS1 DCAF5 ERF TOX2 RAI1 NKIRAS2 PSKH1 SRRM2
RANBP10 RFX1 MNT SP2 RELA CASKIN2 PEAR1 GRINA DAB2IP SELENON TGFB1 SAMD4B AC255361.1 TBC1D10B NHERF2 CRTC2 SLC9A1 SCAMP2 DTX3 DVL3 RIN3 MED25 TBKBP1 CRAMP1 SYVN1
BICRA RARA SPPL2B EHD2 ANKRD11 NRROS FBXL7 RP11-384K6.6 TTYH3 ZMIZ1 VAMP2 ZNF865 INF2 ENTREP3 ZSWIM9 ZDHHC8 GGA3 CARM1 PRCC GSK3A RAB11B ATF6B ZNF592 MBOAT7 AHDC1
RAPGEF1 ZSWIM8 SCAF1 MAPK8IP3 ATP6V0C FHL3 GTPBP1 DOK3 NAPA TRIM62 SGSH LTBP3 MAPK7 TOLLIP MAPK3 RAVER1 TNK2 TOM1L2 ZYX TSC2 CRTC1 TBC1D17 MYPOP SLC38A12 ZBTB4
FBRSL1 SCAMP4 CYB5R3 MLLT6 ANGEL1 TMEM94 PXN ANKHD1-EIF4EBP3 SIN3B PCBP1 MLLT1 LENG8 CASC3 ZNF710 SF1 LTBR PBX2 SAP130 ZNF319 SYNGAP1 CPSF7 BCAM KDM2A BAG6 DAP
PRRC2B DNAJC30 PHF12 TECPR2 ZER1 FOXP4 SYMPK MINK1 KCTD13 FAM193A MYD88 ACTN4 FKRP ZC3H3 ATAT1 MON1B SPPL3 TMEM184B UBAP2L PRR14 MAU2 ZSWIM4 ZNF142 VPS37B RPRD2
TMEM214 GNA12 ZBTB45 CREBBP DOCK6 STX16 MSRA CLPTM1 PML CLDN15 TICAM1 ADAMTS7 ARHGEF17 VPS37C NFIC BAHCC1 ZNF618 ARL8A DYRK1B REC8 LASP1 PRKD2 ANKRD53 SEC16A CIZ1
PHF2 ZBTB7A ZNF629 SH3GL1 NFE2L1 MAP1S PPP6R1 ZNF444 SORBS3 PPP1R12C GABRR2 CEACAM19 HSPB1 RAB13 ZCCHC14 ATG2A GRAMD1A ABHD4 LATS2 PLAGL2 RAB11FIP3 NHSL3 KMT2D PRKCSH ASAP1
C2CD2L MIDN PHF1 TNPO2 PITPNM2 ZNF513 BCL9 MIER2 GORASP2 DPP9 CEL RAPGEFL1 WASF2 ARL2BP LZTS2 FAM222B TBC1D13 RAB43 KCNC3 RP11-2C24.9 VWCE SOX13 CTDNEP1 CLCN6 DNAJC4
SLC25A6 KDELR1 SPHK2 EPN1 JUP SH2B1 ZNF512B GPATCH8 ARHGEF15 ENG ATF7 PYCR2 ZNF628 SRP68 BCL9L ZNF358 RHOG ATP6AP1 MEN1 FAM171A1 SREBF2 HDAC10 TERF2 GLYR1 CMIP
